# DNA-binding transcription repressor activity, RNA polymerase II-specific

Organism: Bos taurus
Source: Gene Ontology annotations
Aspect: molecular function
Evidence codes: IBA biological aspect of ancestor; IEA electronic annotation; ISS sequence or structural similarity

A DNA-binding transcription factor activity that represses or decreases the transcription of specific gene sets transcribed by RNA polymerase II.

Genes annotated directly (6):
- TFAP2A (transcription factor AP-2 alpha): enables, ISS
- HES1 (hes family bHLH transcription factor 1): enables, IEA; ISS
- CEBPB (CCAAT enhancer binding protein beta): enables, ISS PMID:15308669
- E2F6 (E2F transcription factor 6): enables, ISS
- NFE2L1 (NFE2 like bZIP transcription factor 1): enables, ISS PMID:15308669; ISS PMID:29149604
- GATA3 (GATA binding protein 3): enables, ISS

Genes annotated directly: enables, IEA (137):
- ARX (aristaless related homeobox)
- ASCL1 (achaete-scute family bHLH transcription factor 1)
- ASCL2 (achaete-scute family bHLH transcription factor 2)
- ASCL3 (achaete-scute family bHLH transcription factor 3)
- ASCL4 (achaete-scute family bHLH transcription factor 4)
- ASCL5 (achaete-scute family bHLH transcription factor 5)
- BACH1 (BTB domain and CNC homolog 1)
- BCL11A (BCL11 transcription factor A)
- BHLHE41 (basic helix-loop-helix family member e41)
- CC2D1A (coiled-coil and C2 domain containing 1A)
- CC2D1B (coiled-coil and C2 domain containing 1B)
- CDX2 (caudal type homeobox 2)
- CREB3L1 (cAMP responsive element binding protein 3 like 1)
- CUX2 (cut like homeobox 2)
- DACH1 (dachshund family transcription factor 1)
- DEAF1 (DEAF1 transcription factor)
- DMBX1 (diencephalon/mesencephalon homeobox 1)
- E4F1 (E4F transcription factor 1)
- ELK3 (ETS transcription factor ELK3)
- EN1 (engrailed homeobox 1)
- ERF (ETS2 repressor factor)
- ETV3 (ETS variant transcription factor 3)
- FERD3L (Fer3 like bHLH transcription factor)
- FEZF1 (FEZ family zinc finger 1)
- FOXK1 (forkhead box K1)
- FOXO3 (forkhead box O3)
- FOXQ1 (forkhead box Q1)
- FOXR1 (forkhead box R1)
- GLIS1 (GLIS family zinc finger 1)
- GLIS2 (GLIS family zinc finger 2)
- GTF2IRD1 (GTF2I repeat domain containing 1)
- HAND1 (heart and neural crest derivatives expressed 1)
- HELT (helt bHLH transcription factor)
- HES6 (hes family bHLH transcription factor 6)
- HESX1 (HESX homeobox 1)
- HEY1 (hes related family bHLH transcription factor with YRPW motif 1)
- HEY2 (hes related family bHLH transcription factor with YRPW motif 2)
- HEYL (hes related family bHLH transcription factor with YRPW motif like)
- HHEX (hematopoietically expressed homeobox)
- HIC1 (HIC ZBTB transcriptional repressor 1)
- HINFP (histone H4 transcription factor)
- HIVEP1 (HIVEP zinc finger 1)
- HMX1 (H6 family homeobox 1)
- HOXA2 (homeobox A2)
- HOXB13 (homeobox B13)
- HOXB8 (homeobox B8)
- HOXD9 (homeobox D9)
- IRF8 (interferon regulatory factor 8)
- IRX3 (iroquois homeobox 3)
- JDP2 (Jun dimerization protein 2)
- JUN (Jun proto-oncogene, AP-1 transcription factor subunit)
- KLF16 (KLF transcription factor 16)
- KLF8 (KLF transcription factor 8)
- LOC100296121 (zinc finger protein 776)
- LOC112442214 (zinc finger protein 160)
- LOC132342110 (zinc finger protein 271-like)
- MAFK (MAF bZIP transcription factor K)
- MLX (MAX dimerization protein MLX)
- MLXIPL (MLX interacting protein like)
- MNT (MAX network transcriptional repressor)
- MSC (musculin)
- MYC (MYC proto-oncogene, bHLH transcription factor)
- MYPOP (Myb related transcription factor, partner of profilin)
- MYT1L (myelin transcription factor 1 like)
- NACC2 (NACC family member 2)
- NEUROG3 (neurogenin 3)
- NFATC3 (nuclear factor of activated T cells 3)
- NFIL3 (nuclear factor, interleukin 3 regulated)
- NFX1 (nuclear transcription factor, X-box binding 1)
- NKX3-2 (NK3 homeobox 2)
- NKX6-2 (NK6 homeobox 2)
- NKX6-3 (NK6 homeobox 3)
- NR2C1 (nuclear receptor subfamily 2 group C member 1)
- NR2E1 (nuclear receptor subfamily 2 group E member 1)
- NR2F1 (nuclear receptor subfamily 2 group F member 1)
- NR2F6 (nuclear receptor subfamily 2 group F member 6)
- NR3C1 (nuclear receptor subfamily 3 group C member 1)
- PAX4 (paired box 4)
- POU4F1 (POU class 4 homeobox 1)
- POU6F1 (POU class 6 homeobox 1)
- PPARD (peroxisome proliferator activated receptor delta)
- PRDM1 (PR/SET domain 1)
- PRDM12 (PR/SET domain 12)
- PRDM16 (PR/SET domain 16)
- PRDM2 (PR/SET domain 2)
- PRDM5 (PR/SET domain 5)
- PROX1 (prospero homeobox 1)
- PROX2 (prospero homeobox 2)
- PURB (purine rich element binding protein B)
- RELA (RELA proto-oncogene, NF-kB subunit)
- RESTB (RE1 silencing transcription factor B)
- SAMD7 (sterile alpha motif domain containing 7)
- SCRT1 (scratch family transcriptional repressor 1)
- SKIL (SKI like proto-oncogene)
- SMAD5 (SMAD family member 5)
- SNAI1 (snail family transcriptional repressor 1)
- SNAI2 (snail family transcriptional repressor 2)
- SNAI3 (snail family transcriptional repressor 3)
- SP5 (Sp5 transcription factor)
- SREBF2 (sterol regulatory element binding transcription factor 2)
- TBX15 (T-box transcription factor 15)
- TBX2 (T-box transcription factor 2)
- TBX21 (T-box transcription factor 21)
- TCFL5 (transcription factor like 5)
- TFAP2C (transcription factor AP-2 gamma)
- TFEC (transcription factor EC)
- TGIF1 (TGFB induced factor homeobox 1)
- THAP11 (THAP domain containing 11)
- TNFRSF6B (TNF receptor superfamily member 6b)
- TRPS1 (transcriptional repressor GATA binding 1)
- VAX1 (ventral anterior homeobox 1)
- VAX2 (ventral anterior homeobox 2)
- VSX2 (visual system homeobox 2)
- YY1 (YY1 transcription factor)
- ZBED2 (zinc finger BED-type containing 2)
- ZBTB21 (zinc finger and BTB domain containing 21)
- ZBTB4 (zinc finger and BTB domain containing 4)
- ZBTB46 (zinc finger and BTB domain containing 46)
- ZBTB5 (zinc finger and BTB domain containing 5)
- ZBTB8A (zinc finger and BTB domain containing 8A)
- ZC3H11A (zinc finger CCCH-type containing 11A)
- ZEB1 (zinc finger E-box binding homeobox 1)
- ZEB2 (zinc finger E-box binding homeobox 2)
- ZFHX3 (zinc finger homeobox 3)
- ZKSCAN7 (zinc finger with KRAB and SCAN domains 7)
- ZNF148 (zinc finger protein 148)
- ZNF175 (zinc finger protein 175)
- ZNF217 (zinc finger protein 217)
- ZNF263 (zinc finger protein 263)
- ZNF281 (zinc finger protein 281)
- ZNF354C (zinc finger protein 354C)
- ZNF512B (zinc finger protein 512B)
- ZNF605 (zinc finger protein 605)
- ZNF652 (zinc finger protein 652)
- ZNF750 (zinc finger protein 750)
- ZNF76 (zinc finger protein 76)
- ZNF892 (zinc finger protein 892)

Genes annotated directly: enables, IBA (29):
A0A3Q1LQF9, BCL6, FOXP1, FOXP2, FOXP3, FOXP4, INSM1, IRX5, IRX6, MKX, MYNN, PPARG, TGIF2, ZBTB10, ZBTB12, ZBTB17, ZBTB2, ZBTB24, ZBTB26, ZBTB34, ZBTB37, ZBTB39, ZBTB6, ZGPAT, ZNF134,
ZNF688, ZNF711, ZNF746, ZNF829

Genes annotated directly: enables, IBA; IEA (7):
IRX2, ZBTB32, KCNIP3, ZBTB14, IRX1, ZC3H8, AEBP1

Genes annotated directly: enables, ISS; IEA (4):
NANOG, BHLHE40, TCF21, POU4F2

Identifier: GO:0001227
Synonyms: RNA polymerase II transcription regulatory region sequence-specific DNA binding transcription factor activity involved in negative regulation of transcription; transcriptional repressor activity, RNA polymerase II transcription regulatory region sequence-specific DNA binding
Parent terms: is a DNA-binding transcription factor activity, RNA polymerase II-specific; is a DNA-binding transcription repressor activity
